# delayed sleep phase syndrome

Organism: Danio rerio
Source: Alliance of Genome Resources disease annotations
Evidence codes: IEA electronic annotation

A sleep disorder characterized by an extreme evening preference, sleep-onset insomnia, and difficulty in awakening at the desired time.

Associated genes (4):
- cry3a (cryptochrome circadian regulator 3a): implicated via orthology, IEA based on CRY1 (Hsa)
- cry1a (cryptochrome circadian regulator 1a): implicated via orthology, IEA based on CRY1 (Hsa)
- cry3b (cryptochrome circadian regulator 3b): implicated via orthology, IEA based on CRY1 (Hsa)
- cry1b (cryptochrome circadian regulator 1b): implicated via orthology, IEA based on CRY1 (Hsa)

Identifier: DOID:0111141
Synonyms: DSPD
Parent terms: is a advanced sleep phase syndrome
